# calcium-dependent ATPase activity (GO:0030899)

Organism: Mus musculus
Source: miEAA, GO Annotations indirect mature

microRNAs (30):
mmu-miR-181a-5p mmu-miR-1a-3p mmu-miR-185-5p mmu-let-7f-5p mmu-miR-3065-5p mmu-miR-7b-5p mmu-miR-301b-3p mmu-miR-3473a mmu-miR-410-3p mmu-let-7g-5p mmu-let-7i-5p mmu-miR-190a-5p mmu-miR-3473c mmu-miR-1897-5p mmu-let-7c-5p mmu-miR-374b-5p mmu-miR-98-5p mmu-let-7d-5p mmu-let-7b-5p mmu-miR-19b-3p mmu-let-7a-5p mmu-miR-344e-3p mmu-miR-344d-3p mmu-miR-369-3p mmu-miR-687
mmu-let-7e-5p mmu-miR-669b-5p mmu-miR-1961 mmu-miR-3057-5p mmu-miR-882
